# Diabetes or abnormal glucose tolerance complicating pregnancy

Organism: Homo sapiens
Source: Enrichr library PheWeb 2019
Set type: genes mapped to variants associated with a trait
Resource: http://pheweb.sph.umich.edu/

Genes (22):
NFIB, CTDSPL, ACVR2A, DLEC1, GLDC, NOL10, SLC27A6, INPP4B, GREB1L, PRKD1, EPG5, APCDD1, IL1RAP, TFDP1, ACAA1, ACVR2B, RPRM, ZMAT4, SLC35F2, ELMO1, SIM2, ANKFY1
